Organism: Saccharomyces cerevisiae S288C
Source: Saccharomyces Genome Database phenotype annotations

Genes whose perturbation gives this phenotype (1):
- GTR1 (Rag GTPase GTR1): null, classical genetics, nitrogen starvation, restimulation with methionine does not reduce Tor1p vacuolar membrane proximal puncta in nitrogen-st PMID:38127619; null, classical genetics, nitrogen starvation, restimulation with methionine does not reduce the formation of vacuole-associated puncta in nitrogen PMID:38127619; null, classical genetics, nitrogen starvation, restimulation with methionine does not reduce the recruitment of Atg2p to the phagophore assembly si PMID:38127619

Phenotype: protein/peptide distribution: abnormal (L-methionine)
Parent terms: is a protein/peptide distribution: abnormal
